Disease: Neurodevelopmental Disorder with Epilepsy, Cataracts, Feeding Difficulties, and Delayed Brain Myelination
Species: Rattus norvegicus
Database: Rat Genome Database disease ontology annotations
Description: A syndromic form of severe to profound intellectual disability with onset of delayed psychomotor development and seizures in infancy. Additional features include hypotonia, feeding difficulties resulting in failure to thrive, and inability to speak or walk. Brain imaging shows cerebral atrophy and delayed myelination. (OMIM)
Identifier: DOID:9004290
Synonyms: NACC1-RELATED CONDITION; NACC1-RELATED DISORDER; NECFM
Parent terms: is a epilepsy; is a cataract; is a eating disorder; is a Neurodevelopmental Disorders; is a Nervous System Malformations; is a Hereditary Central Nervous System Demyelinating Diseases
Evidence codes: ISO sequence orthology

Genes annotated directly (1):
- Nacc1 (nucleus accumbens associated 1): ISO from OMIM; ISO from ClinVar PMID:25741868
